acetyl-CoA C-acetyltransferase activity (GO:0003985)
Mus musculus, miEAA, GO Annotations indirect mature

microRNAs (13):
mmu-miR-105, mmu-miR-124-3p, mmu-miR-127-3p, mmu-miR-136-5p, mmu-miR-150-5p, mmu-miR-291a-3p, mmu-miR-294-3p, mmu-miR-295-3p, mmu-miR-302a-3p, mmu-miR-302b-3p, mmu-miR-302d-3p, mmu-miR-380-3p, mmu-miR-5127
